GO term: renal sodium ion transport
Species: Bos taurus
Database: Gene Ontology annotations
Description: The directed movement of sodium ions (Na+) by the renal system.
Identifier: GO:0003096
Parent terms: is a renal system process; is a sodium ion transport
Child terms with annotated genes: renal sodium ion absorption (10)
Aspect: biological process
Evidence codes: IEA electronic annotation

Genes annotated directly (1):
- WNK4 (WNK lysine deficient protein kinase 4): involved in, IEA

Further genes annotated to more specific terms (9):
A0AAA9TJD5, EDN1, EDNRA, EDNRB, GH1, KCNQ1, KLHL3, OXSR1, WNK3
